Organism: Xenopus tropicalis
Source: Alliance of Genome Resources disease annotations
Evidence codes: IEA electronic annotation

Associated genes (1):
- serpinb6 (serpin family B member 6): implicated via orthology, IEA based on SERPINB8 (Hsa)

Disease: peeling skin syndrome 5
A peeling skin syndrome that has material basis in homozygous mutation in the SERPINB8 gene on chromosome 18q22.1.
Identifier: DOID:0070524
Synonyms: PSS5; SERPINB8-RELATED CONDITION
Parent terms: is a peeling skin syndrome
